# t-lymphoblastic leukemia cell line

Organism: Homo sapiens
Source: Harmonizome dataset TISSUES Experimental Tissue Protein Expression Evidence Scores
Set type: tissue
Association: protein-tissue associations by integrating evidence from experimental studies
Measurement: association by data aggregation

Genes (85):
RPL30, ARHGDIB, RPL36A, EEF2, RPS13, RPS11, RPS16, RPS15, RPS19, TMA7, LDHA, RPL41, RPL27A, RPLP2, RPLP1, RPLP0, NUP210L, PCLAF, RPS15A, NPM1, RPS18, TMSB4XP8, RPS5, RPS9, RPS8,
RPL28, RPL24, RPL27, RPL23, TPT1, RPS6, RPS7, SLC25A5, RPL14, RPL11, RPL19, PLEKHA7, FAU, HNRNPA2B1, CCND3, RPS27A, RPL10A, RPL32, CALM2, RPS23, RPS21, RPS28, RPS29, TMSB4X, RPL8,
RPL9, RPL6, RPS25, RPS24, ANP32B, RPL17P9, RPL18A, SNRPD2, TRBC1, TRBC2, YBX1, UBA52, RPL37A, RPL4, RPL5, CHCHD2P9, EEF1B2, RBFOX2, RPL37, EIF1, RPS3A, KIF23, RPL39, EIF3L, LONP1,
NONO, NOP53, RACK1, B2M, H3-5, H2AZ1, TMSB10, UBB, UBC, RPL34
